Gene list: lipopolysaccharide
Organism: Homo sapiens
Source: Harmonizome dataset GeneRIF Biological Term Annotations
Set type: biological term
Association: gene-biological term associations from literature-supported statements describing functions of genes
Measurement: association by literature curation

Genes (147):
- ABCB1 (ATP binding cassette subfamily B member 1)
- ADAM19 (ADAM metallopeptidase domain 19)
- AGT (angiotensinogen)
- ALPI (alkaline phosphatase, intestinal)
- AQP5 (aquaporin 5)
- AZU1 (azurocidin 1)
- BCL10 (BCL10 immune signaling adaptor)
- BMP7 (bone morphogenetic protein 7)
- BTK (Bruton tyrosine kinase)
- CAMP (cathelicidin antimicrobial peptide)
- CASP3 (caspase 3)
- CAV1 (caveolin 1)
- CCL2 (C-C motif chemokine ligand 2)
- CCL3 (C-C motif chemokine ligand 3)
- CCL4 (C-C motif chemokine ligand 4)
- CD14 (CD14 molecule)
- CD274 (CD274 molecule)
- CD40LG (CD40 ligand)
- CD46 (CD46 molecule)
- CD55 (CD55 molecule (Cromer blood group))
- CD59 (CD59 molecule (CD59 blood group))
- CDKN2A (cyclin dependent kinase inhibitor 2A)
- CEBPB (CCAAT enhancer binding protein beta)
- CELF2 (CUGBP Elav-like family member 2)
- CHUK (component of inhibitor of nuclear factor kappa B kinase complex)
- CLEC7A (C-type lectin domain containing 7A)
- CREB1 (cAMP responsive element binding protein 1)
- CREBBP (CREB binding lysine acetyltransferase)
- CRH (corticotropin releasing hormone)
- CRIP2 (cysteine rich protein 2)
- CRP (C-reactive protein)
- CSTF2 (cleavage stimulation factor subunit 2)
- CXCL8 (C-X-C motif chemokine ligand 8)
- CXCR4 (C-X-C motif chemokine receptor 4)
- CYBA (cytochrome b-245 alpha chain)
- CYP3A4 (cytochrome P450 family 3 subfamily A member 4)
- DEFB103B (defensin beta 103B)
- DEFB114 (defensin beta 114)
- DEFB4A (defensin beta 4A)
- DUOX2 (dual oxidase 2)
- EGFR (epidermal growth factor receptor)
- EGR1 (early growth response 1)
- EP300 (EP300 lysine acetyltransferase)
- ERVW-1 (endogenous retrovirus group W member 1, envelope)
- FCGR2A (Fc gamma receptor IIa)
- FGF7 (fibroblast growth factor 7)
- G6PC1 (glucose-6-phosphatase catalytic subunit 1)
- GCHFR (GTP cyclohydrolase I feedback regulator)
- GCK (glucokinase)
- GSN (gelsolin)
- HIF1A (hypoxia inducible factor 1 subunit alpha)
- HMGB1 (high mobility group box 1)
- HMOX1 (heme oxygenase 1)
- HSP90B1 (heat shock protein 90 beta family member 1)
- HSPA5 (heat shock protein family A (Hsp70) member 5)
- HSPD1 (heat shock protein family D (Hsp60) member 1)
- IFNG (interferon gamma)
- IGF1 (insulin like growth factor 1)
- IKBKG (inhibitor of nuclear factor kappa B kinase regulatory subunit gamma)
- IL10 (interleukin 10)
- IL12A (interleukin 12A)
- IL12B (interleukin 12B)
- IL18 (interleukin 18)
- IL1A (interleukin 1 alpha)
- IL1B (interleukin 1 beta)
- IL6 (interleukin 6)
- IL6ST (interleukin 6 cytokine family signal transducer)
- IRAK1 (interleukin 1 receptor associated kinase 1)
- IRAK3 (interleukin 1 receptor associated kinase 3)
- IRAK4 (interleukin 1 receptor associated kinase 4)
- ITGA4 (integrin subunit alpha 4)
- ITGAM (integrin subunit alpha M)
- ITGB1 (integrin subunit beta 1)
- ITGB2 (integrin subunit beta 2)
- JAK2 (Janus kinase 2)
- JUN (Jun proto-oncogene, AP-1 transcription factor subunit)
- LBP (lipopolysaccharide binding protein)
- LGMN (legumain)
- LRP1 (LDL receptor related protein 1)
- LRRFIP1 (LRR binding FLII interacting protein 1)
- LTB4R (leukotriene B4 receptor)
- LY96 (lymphocyte antigen 96)
- LYN (LYN proto-oncogene, Src family tyrosine kinase)
- MAP2K4 (mitogen-activated protein kinase kinase 4)
- MAP3K14 (mitogen-activated protein kinase kinase kinase 14)
- MAPK1 (mitogen-activated protein kinase 1)
- MAPK14 (mitogen-activated protein kinase 14)
- MAPK8 (mitogen-activated protein kinase 8)
- MIF (macrophage migration inhibitory factor)
- MIR181A1 (microRNA 181a-1)
- MIR34A (microRNA 34a)
- MLXIP (MLX interacting protein)
- MMP3 (matrix metallopeptidase 3)
- MMP9 (matrix metallopeptidase 9)
- MTOR (mechanistic target of rapamycin kinase)
- MUC5AC (mucin 5AC, oligomeric mucus/gel-forming)
- MUC7 (mucin 7, secreted)
- MX1 (MX dynamin like GTPase 1)
- MYD88 (MYD88 innate immune signal transduction adaptor)
- NCAM1 (neural cell adhesion molecule 1)
- NFE2L2 (NFE2 like bZIP transcription factor 2)
- NFKB1 (nuclear factor kappa B subunit 1)
- NLRC4 (NLR family CARD domain containing 4)
- NLRP7 (NLR family pyrin domain containing 7)
- NOD1 (nucleotide binding oligomerization domain containing 1)
- NOS2 (nitric oxide synthase 2)
- NOX1 (NADPH oxidase 1)
- NPPA (natriuretic peptide A)
- OPRM1 (opioid receptor mu 1)
- P2RX7 (purinergic receptor P2X 7)
- PCK1 (phosphoenolpyruvate carboxykinase 1)
- PLA2G7 (phospholipase A2 group VII)
- PTEN (phosphatase and tensin homolog)
- PTGS1 (prostaglandin-endoperoxide synthase 1)
- PTGS2 (prostaglandin-endoperoxide synthase 2)
- PTK2 (protein tyrosine kinase 2)
- RACK1 (receptor for activated C kinase 1)
- RETN (resistin)
- RIPK4 (receptor interacting serine/threonine kinase 4)
- RLN1 (relaxin 1)
- S1PR2 (sphingosine-1-phosphate receptor 2)
- SAA1 (serum amyloid A1)
- SDC1 (syndecan 1)
- SEPTIN4 (septin 4)
- SFTPA1 (surfactant protein A1)
- SFTPD (surfactant protein D)
- SH2B3 (SH2B adaptor protein 3)
- SHH (sonic hedgehog signaling molecule)
- SIGIRR (single Ig and TIR domain containing)
- SP1 (Sp1 transcription factor)
- STAT1 (signal transducer and activator of transcription 1)
- STAT3 (signal transducer and activator of transcription 3)
- TGFB1 (transforming growth factor beta 1)
- TIMP1 (TIMP metallopeptidase inhibitor 1)
- TLR2 (toll like receptor 2)
- TLR4 (toll like receptor 4)
- TLR9 (toll like receptor 9)
- TNF (tumor necrosis factor)
- TNFAIP3 (TNF alpha induced protein 3)
- TNFRSF1A (TNF receptor superfamily member 1A)
- TNFRSF6B (TNF receptor superfamily member 6b)
- TNFSF11 (TNF superfamily member 11)
- TNFSF13B (TNF superfamily member 13b)
- TNFSF15 (TNF superfamily member 15)
- TRAF2 (TNF receptor associated factor 2)
- TRAF6 (TNF receptor associated factor 6)
- TXNIP (thioredoxin interacting protein)
